CCDC13-AS1
Homo sapiens, Enrichr library lncHUB lncRNA Co-Expression

Set type: genes whose expression correlates most with the named gene across public RNA-seq samples
Resource: https://amp.pharm.mssm.edu/lnchub/

Genes (100):
- APBB1 (amyloid beta precursor protein binding family B member 1)
- BBS2 (Bardet-Biedl syndrome 2)
- BIN1 (bridging integrator 1)
- BRD3OS (BRD3 opposite strand)
- C3orf18 (chromosome 3 open reading frame 18)
- C9orf50 (chromosome 9 open reading frame 50)
- CADM4 (cell adhesion molecule 4)
- CASTOR3P (CASTOR family member 3, pseudogene)
- CATIP (ciliogenesis associated TTC17 interacting protein)
- CC2D2A (coiled-coil and C2 domain containing 2A)
- CCDC191 (coiled-coil domain containing 191)
- CCDC40 (coiled-coil domain 40 molecular ruler complex subunit)
- CDIP1 (cell death inducing p53 target 1)
- CDKL3 (cyclin dependent kinase like 3)
- CERS1 (ceramide synthase 1)
- CFAP70 (cilia and flagella associated protein 70)
- CFAP91 (cilia and flagella associated protein 91)
- CLU (clusterin)
- CNP (2',3'-cyclic nucleotide 3' phosphodiesterase)
- COA5 (cytochrome c oxidase assembly factor 5)
- COG8 (component of oligomeric golgi complex 8)
- CRYAB (crystallin alpha B)
- CSTPP1 (centriolar satellite-associated tubulin polyglutamylase complex regulator 1)
- CYB5D2 (cytochrome b5 domain containing 2)
- DCAKD (dephospho-CoA kinase domain containing)
- DNAAF19 (dynein axonemal assembly factor 19)
- DNAL1 (dynein axonemal light chain 1)
- DRC3 (dynein regulatory complex subunit 3)
- DTNA (dystrobrevin alpha)
- DYNC2LI1 (dynein cytoplasmic 2 light intermediate chain 1)
- EFHC1 (EF-hand domain containing 1)
- ENKD1 (enkurin domain containing 1)
- FAM187A (family with sequence similarity 187 member A)
- FAM229B (family with sequence similarity 229 member B)
- FBXO15 (F-box protein 15)
- FBXO44 (F-box protein 44)
- FEZ1 (fasciculation and elongation protein zeta 1)
- GABARAPL2 (GABA type A receptor associated protein like 2)
- GET1 (guided entry of tail-anchored proteins factor 1)
- GNPTG (N-acetylglucosamine-1-phosphate transferase subunit gamma)
- GPM6B (glycoprotein M6B)
- GPRC5B (G protein-coupled receptor class C group 5 member B)
- HABP4 (hyaluronan binding protein 4)
- HEPACAM (hepatic and glial cell adhesion molecule)
- HEPN1 (hepatocellular carcinoma, down-regulated 1)
- HSD11B1L (hydroxysteroid 11-beta dehydrogenase 1 like)
- ID4 (inhibitor of DNA binding 4)
- IGIP (IgA inducing protein)
- IL17D (interleukin 17D)
- IQCJ-SCHIP1 (IQCJ-SCHIP1 readthrough)
- IQCK (IQ motif containing K)
- KCNJ10 (potassium inwardly rectifying channel subfamily J member 10)
- KCTD2 (potassium channel tetramerization domain containing 2)
- KLHL32 (kelch like family member 32)
- LIAT1 (ligand of ATE1)
- LRRC23 (leucine rich repeat containing 23)
- LRRC27 (leucine rich repeat containing 27)
- LYRM9 (LYR motif containing 9)
- MDH1B (malate dehydrogenase 1B)
- METRN (meteorin, glial cell differentiation regulator)
- MORN2 (MORN repeat containing 2)
- MORN4 (MORN repeat containing 4)
- MTMR10 (myotubularin related protein 10)
- NEK11 (NIMA related kinase 11)
- NICN1 (nicolin 1, tubulin polyglutamylase complex subunit)
- NME5 (NME/NM23 family member 5)
- NPHP1 (nephrocystin 1)
- PAQR6 (progestin and adipoQ receptor family member 6)
- PJVK (pejvakin)
- PLEKHB1 (pleckstrin homology domain containing B1)
- PLXNB1 (plexin B1)
- POU3F3 (POU class 3 homeobox 3)
- PURG (purine rich element binding protein G)
- RAB41 (RAB41, member RAS oncogene family)
- RILPL1 (Rab interacting lysosomal protein like 1)
- RSPH14 (radial spoke head 14 homolog)
- SCHIP1 (schwannomin interacting protein 1)
- SDR42E2 (short chain dehydrogenase/reductase family 42E, member 2)
- SERP2 (stress associated endoplasmic reticulum protein family member 2)
- SH2B1 (SH2B adaptor protein 1)
- SIRT3 (sirtuin 3)
- SLC25A23 (solute carrier family 25 member 23)
- SPACA9 (sperm acrosome associated 9)
- SPAG8 (sperm associated antigen 8)
- SPEF1 (sperm flagellar and cilia associated 1)
- STK33 (serine/threonine kinase 33)
- TCTN1 (tectonic family member 1)
- TK2 (thymidine kinase 2)
- TMEM169 (transmembrane protein 169)
- TSC22D4 (TSC22 domain family member 4)
- TSNAXIP1 (translin associated factor X interacting protein 1)
- TTLL9 (tubulin tyrosine ligase like 9)
- TUBG2 (tubulin gamma 2)
- VPS4A (vacuolar protein sorting 4 homolog A)
- WBP2 (WW domain binding protein 2)
- WDR19 (WD repeat domain 19)
- ZHX3 (zinc fingers and homeoboxes 3)
- ZNF19 (zinc finger protein 19)
- ZNF862 (zinc finger protein 862)
- ZSCAN18 (zinc finger and SCAN domain containing 18)
